Factor: Rbpj (recombination signal binding protein for immunoglobulin kappa J region)
Organism: Mus musculus
Source: ChIP-Atlas target genes
Method: ChIP-seq peaks within 1 kb of the transcription start site, averaged over public experiments; at most 1,000 genes are listed

Genes ranked by mean peak score (1000):
Cnot10, Rpl23, Asmt, Gk5, Zc3h15, Tpmt, Kdm1b, Sspn, Uqcrc2, Cox18, Thumpd3, Actn4, Dennd6a, Prc1, Atp5me, Sh3glb1, Gpkow, Tfam, Hjurp, A730008H23Rik, Ist1, Gnl3l, Timm44, Rbpj, Plcxd2,
Smdt1, Oasl1, Get4, Zbtb11, Poc5, Rictor, Zfp433, Gm32687, Tonsl, Copg1, Spry4, Gigyf2, Rara, Plekhg2, Timm13, Rps16, Pla2g12a, Rpl36a, Zmym4, Trim41, Rpl39, Rilpl2, Eef1g, Trim37, Chd1l,
Rgl2, Hat1, Rpl22l1, Sarnp, Ormdl2, Zfp850, Hinfp, Pars2, Sidt2, Tmem87a, Ganc, Tmx3, Nampt, Trappc9, Naga, Ddx55, Tmx4, Hspe1, Hspd1, Eps15l1, Taf1a, Nudcd1, Eny2, Napg, P4hb,
Bicdl1, Zfp524, Fiz1, Daxx, Opa3, Csnk1a1, Aebp2, E2f3, Naf1, Pigk, Dhx35, Tgoln2, Tgoln1, Lclat1, Lrig1, Brpf1, Phf12, Myl6b, Tefm, Mphosph9, Mtrfr, Utp3, Oaz2, Mknk2, Rlf,
Zfp974, Pomp, Anapc10, Abce1, Prdx1, Psma1, Celsr1, Atg14, Atp5f1d, Ric8b, Ilf3, Rbx1, Ankrd37, Sart1, Hey1, Slc30a6, Pon2, Ppp6r3, Lgmn, Gfod2, Supt4a, Llgl1, Gna11, Tpr, Odr4,
Syf2, Ehd3, Mkln1, Zfp597, Tmem65, Naa35, Gxylt1, Vkorc1l1, Mex3b, Stk3, Fbxl19, Btbd7, Pmepa1, Pus7l, Irak4, Parp2, Ociad1, Ubac2, Naa15, Egr1, Bbc3, Ippk, Mafa, Elmod2, Mgat1,
Parp1, Snap47, Jmjd4, Rbbp7, Tsr3, Gnptg, Osbpl2, Atp5mc2, Mycbp, Hspa8, Maged2, Pmm1, Atp7b, Alg11, Sec22a, Pigyl, Cfap20, Por, Ppp1cb, Zfp607b, Camta1, Kctd5, Mfng, Ddx20, Rnf8,
Nopchap1, Mrpl38, Sesn2, Dhx8, Btg1, Nolc1, Brd10, Hdhd5, Spcs3, Hmgcs1, Snx14, Polr2e, Mrpl45, Zfp213, Nrtn, Bmp2k, Ccnh, Gpank1, Csnk2b, Nup153, Tsr1, Sgsm2, Proser1, Nhlrc3, Chrac1,
Dhx33, Prkag2, Vcf1, Mtnap1, Ahcyl2, Mterf2, Cdk4, Hars2, Hars1, Pcmtd1, Mob3a, Izumo4, Vcl, Zbtb22, Ubald1, Slc16a5, Nup107, Rhog, Cr1l, Heatr6, Wwox, Zfp334, Topbp1, Tmx1, Prcc,
Btrc, Pierce2, Ccpg1, Myl12a, Gfus, Haus6, BC003965, Polr3h, Otulin, Dynlt2a2, Dynlt2a3, Psmb2, Sac3d1, Rnd1, Rab14, Matr3, Sec63, Fignl1, Atf6, Dgat1, Npas4, Bpnt1, Tmem134, Aip, Rpl10a,
Hes1, Med16, Leng8, Map4k1, Eif3k, Zfp35, Tnks2, Birc5, Strada, Nek2, Pafah2, Ep400, Ipo11, Mtrnr2l7, Zfp607a, Zc3h18, Sap30bp, Recql5, Wipi2, Stk32c, Lrrc27, Zfpl1, Cdca5, Chaf1b, Neil1,
Rpia, Ddx39b, Eapp, Tex14, Napa, Etfrf1, Dnai7, Zbtb18, Clptm1l, H4c3, Vps26a, Rps29, Dctn1, Arpc5l, Ints7, Dtl, Strap, Scfd1, Ranbp3, Rpl3, Hcfc1, Fam168a, Dand5, Sugt1, Ints9,
Hmbox1, Nck2, Gtse1, Phlpp1, Tomm6, Nelfb, Ascc1, Anapc16, Snrpc, Zdhhc16, Exosc1, Matcap1, Hdac4, Tcte3, Zcchc8, Rps3a1, Srsf7, Slx1b, Shmt2, Bola2, Rpl23a, Rps3, Cyrib, Fbxo46, Rnaseh2a,
Cherp, Fzr1, Cdk12, Stim2, Zfp341, Rpl22, Ipo4, Abhd1, Slc30a1, Slc35e1, Polr3f, Dzank1, B3gnt4, Xrcc6, Nme1, Desi1, A130010J15Rik, Zfp446, Entpd4b, Entpd4, Rad9a, Kmt2a, Pkd1, Diaph1, Zfp687,
Mtrex, Dhx29, Akap11, Fam76a, Cabin1, Slc35a5, Atg3, Slc31a1, Ndufaf5, Fkbp15, Esf1, Dhdds, Fbxo47, Mlf2, Zfat, Ifi35, Pa2g4, Actb, Gpr19, Ermardl2, Lamp1, Dhx16, Med4, Ppp1r15a, Plekha4,
Kcnh6, Nup155, Rptor, Rrp1, Tbc1d14, Rpl9, Lias, Cenpt, Ppp1r8, Ap4e1, Kti12, Prmt7, Man1b1, Pip4k2b, Lonp2, Tollip, Cux2, Acsf2, Rpl26, Papss1, Kifc1, Washc2, Rasgrp2, Hnrnpd, Kdm5a,
Nek11, Aste1, Htra2, Kif2c, Prkdc, Mcm4, Cd300lf, Dohh, Ndufs2, Ndufv1, Ptcd1, Cpsf4, Smndc1, Tjp3, Elp5, Ctdnep1, Nip7, Cog8, Mettl9, Ift140, Cramp1, Ermard, Thrap3, Ubqln4, Lamtor2,
Ift46, Setdb1, Tubgcp6, Gpn3, Fam216a, Zfp13, Usp22, Polr1e, Ermardl1, Polr2g, Ubtd1, Mms19, Tln1, Magoh, Creb3, Adprs, Med9, Gale, Scaf4, Zfp653, Aph1b, Mrpl24, Vps29, Rad9b, Dnajb4,
Pot1b, Dctpp1, Lmln, Ccnt1, Pygl, Inpp5k, Commd4, Eps15, Fblim1, Rpl15, Prkrip1, Nkiras1, Atxn1l, Dazap2, Sde2, Oga, Nup133, Nckap5l, Usp12, Zdhhc12, Dcaf1, Scrt1, Tchp, Nop14, Grk4,
Skic2, Nelfe, Rprd1a, Aph1a, Relch, Pign, Spag9, Bcl2l12, Ddx49, Cope, Amdhd2, Acin1, 1700123O20Rik, Slc3a2, Ppcdc, Mideas, Nol11, Zfp623, Rpl5, Aaas, Rnf138, Carm1, Ttc17, Itpr2, Celsr3,
Idh3a, Ywhab, Wdr77, Atp5pb, Pan2, Shld1, Prkag1, Kxd1, Nek3, Wdr18, Tyw1, Sdhb, Wfdc17, Cutc, Crbn, Cox15, Zfpm1, Cd2bp2, Msrb1, Irf9, Pla2g6, Ap5s1, Cwc25, Lrrc42, Ift25,
Zkscan6, Tarbp2, Sinhcaf, Psmd5, Ccm2, Ints4, Ylpm1, Rbm39, Fchsd2, Erdr1x, Cenatac, Mtln, Megf8, Mtmr14, Grb2, Fubp1, Tef, Vps18, Ticam1, Ikzf5, Acadsb, Vps11, Slc25a39, Dop1b, Parp16,
Yif1b, Urod, Hectd3, Sirt4, Hsd3b7, Fxr2, Taf11, Kdm3b, Ehd1, Scd2, Gtf2h3, Eif2b1, Anapc5, Opn3, Sympk, Scaf11, Foxa3, Mtmr12, Cars1, Xpnpep3, St13, Setx, Ddb2, Gba1, Limk1,
Scaf1, Ints1, Rpl38, Txlna, Psmd3, Styxl1, Mdh2, H2bc18, Xkr7, Med31, 4930563E22Rik, Atp5po, Pja2, Tmem129, Tacc3, Micos13, Aqr, Tsfm, Zcwpw1, Mepce, Kif20a, Brd8, Cmtr1, Zfp113, Mief1,
Mink1, AW549877, Wdr27, 1600012H06Rik, Skic8, Ost4, Nudt15, Dynlt2b, Nudt1, Fus, Tcf3, Capn10, Cd300ld, Scrib, Zbed4, Mical1, Cdiptos, Cdipt, Gle1, Ilrun, Romo1, Nfs1, Cercam, Pold3, Kmt2b,
Dolpp1, Tmcc3, Toe1, Sh3gl1, Mutyh, Emc7, Ccdc62, Ddit3, Gatd3a, Prpf4, Cdc26, Atg4d, Npat, Lonp1, Catsperd, Atm, Smc6, Gen1, Uba3, Sphk2, H2bc4, H2ac6, Ppp2r5b, Phf23, Gorasp2,
Zfp541, Rpl18, Pbld2, Hnrnph3, Sf3b2, Uchl5, Ro60, Nbr1, Brca1, Vcpip1, Arfip1, Usp36, LOC114841036, Fkbp2, Cnot1, Rab3d, Cst3, Bbs5, Orc4, Mbd5, Dusp12, Nfyc, Synj1, Ccl24, Ube2v1,
Taf7, Pcna, Pcbp2, Pdcd5, Yipf2, Timm29, Spns1, Etv6, Atp5mc1, Ube2q1, Srsf10, Rhot1, Ap5z1, Snx12, Prkra, Tcerg1, Tbc1d10c, Ppp1ca, Hrob, Tbc1d23, H2ac18, Vps33b, Rida, Pop1, Whr1,
Dxo, Xpr1, Ptpn12, Ergic2, Cactin, Idh1, H3c13, Clp1, Capn15, Trir, Gosr1, Casc3, Atg16l1, Arl8b, Kifc5b, Sbno2, Taok2, Mroh1, Lnpep, Tmem127, Ppil4, Hspa4, Ciao1, Tomm20, Fbxw7,
Cd300ld3, Arih2, Prrc2a, Pnkd, Nfatc2ip, Tssc4, Usp3, Kbtbd6, Fermt2, Tfpt, Prpf31, Gtf2f1, Pik3r2, Ess2, Naa40, Pop7, Trappc2l, Galns, Azin1, Yars1, S100pbp, Irf2, Naca, Mrpl12, Retsat,
Elmod3, Aatk, Tmem167b, Gtf3c6, D8Ertd738e, Rab5b, Uvssa, Prpf19, Katna1, Cic, Zranb3, R3hdm1, Cdca4, Tnfaip1, Ift20, Ube4a, Rrm1, Pwp2, Chd9, Ubr4, Ndrg1, Cacng2, Tyw5, Maip1, Chid1,
Rps26, Atp1a3, Pdk1, Esyt2, Aamp, H4c18, Faf2, Itpr3, Pcif1, Cenpu, Atat1, Sec23ip, Rffl, Marf1, Hmgn1, Rac1, Irf8, S1pr2, Wrap53, Trp53, Plekhf2, Riox1, Krr1, Ddx52, Rpl27,
Gpatch2l, Xpc, Ppp2r5d, Lsm3, Sqstm1, Slc44a2, Tnip2, Nat10, Trim47, Ddx41, Gnb2, Cpsf1, Mmd, Mapk14, Phb2, Emg1, Dazap1, Serhl, Vmp1, Mbtps1, Epg5, Snd1, Inpp5f, Arf4, Hibadh,
Impdh2, Usp28, Slc39a13, Rnf31, Psme2, Coq2, Ubald2, Nup58, Krcc1, Spata31e2, Rmdn3, Fam149b, Ecd, Senp2, H2ac19, Sqle, Klhl20, Skp2, Lmbrd2, Magt1, Rps11, Tmub2, Nutf2, Chmp5, Bag1,
Tesk1, H4c14, Foxo3, Ercc2, Art2b, Eif5, Abtb1, Polk, Cert1, Sgf29, Bms1, Espl1, Ufsp2, Rubcn, Cfap96, Slc11a1, Amz2, Grpel1, Slc39a1, Clec4a1, Fyco1, Tmem41b, C3ar1, Siral2, Junb,
Hyou1, Atp6v1c1, Lsm4, Cyb5r4, Paox, Men1, H2az2, Tbc1d1, Gatd1, Zfp706, Cenpx, Nup54, H4c4, Ms4a7, Rangap1, Ubxn1, Rpl28, Pygo2, Prmt5, Glra1, Uspl1, Tox4, Rab2b, Mrpl2, Klc4,
Kbtbd3, Get1, Aasdhppt, Eif4a1, Ccdc86, Ect2, E4f1, Tnrc6b, Zfand1, Pigm, Timm10, Myo10, Axin1, Lrrc45, Taf5, Hspa1l, Hspa1a, Abl2, Rmc1, Lrif1, Rbm48, Pex1, Maz, Bmal1, Tmem150b,
Arpc2, Gbp7, Ap1g1, Tex2, Dnajc14, Adam10, Rngtt, Phf7, Mrtfa, Ifitm6, Bap1, Ilf2, Exd1, Chp1, Calm3, Wdr45b, Aopep, Xtbd1, Slc25a25, Abcf2, Wdr70, Zfp933, Denr, Dmac2, Uqcrq,
Trmt2a, Ranbp1, Cltc, Abcb6, Sgo1, Nop2, Smg1, Ppp4c, Fancd2, Emc3, Aacs, Pxmp4, Mzt2, Zfp317, Fuz, Zfp696, Cct8, Pprc1, Hgs, Atf2, Arl16, Pip5k1c, Pip5k1a, Heyl, Nomo1,
Dynll1, Ap3d1, Hey2, Cotl1, Cdc42bpa, Haspin, Uqcrc1, Ddx27, Ptpn6, Zfp1, Tctn3, Entpd1, AU022252, Ppp1r16a, Colgalt1, Ssna1, Anapc2, Pigz, Tigd3, Ndel1, Habp4, Clec4a3, Gm2a, Avpi1, Mapkapk5
